# ciliated epithelial cell

Organism: Danio rerio
Source: ZFIN single-gene phenotypes, by affected structure or process
Aspect: zebrafish anatomy

Genes whose perturbation gives this phenotype (1):
- cobl (cordon-bleu WH2 repeat protein): (filamentous actin decreased mass) EKW + MO1-cobl ZDB-PUB-101209-18; (apical cortex composition) EKW + MO1-cobl ZDB-PUB-101209-18

Further genes annotated to more specific terms (30):
- septin15 (septin 15)
- ccdc57 (coiled-coil domain containing 57)
- unm_zf630
- kif3b (kinesin family member 3B)
- gja1b (gap junction protein alpha 1b)
- ptk7a (protein tyrosine kinase 7a)
- unm_zf632
- unm_zf631
- mir34b (microRNA 34b)
- yap1 (Yes1 associated transcriptional regulator)
- cldn7b (claudin 7b)
- foxj1b (forkhead box J1b)
- sart1 (spliceosome associated factor 1, recruiter of U4/U6.U5 tri-snRNP)
- zmynd10 (zinc finger, MYND-type containing 10)
- ift54 (intraflagellar transport 54)
- inpp5e (inositol polyphosphate-5-phosphatase E)
- sox2 (SRY-box transcription factor 2)
- ift38 (intraflagellar transport 38)
- golgb1 (golgin B1)
- fzd7b (frizzled class receptor 7b)
- dzip1l (DAZ interacting zinc finger protein 1 like)
- kif6 (kinesin family member 6)
- cldn3c (claudin 3c)
- myb (MYB proto-oncogene, transcription factor)
- unm_zf634
- unm_zf635
- unm_zf628
- unm_zf636
- unm_zf629
- unm_zf627

Identifier: ZFA:0009035
Synonyms: ciliated epithelial cells
Parent terms: is a ciliated cell; is a columnar/cuboidal epithelial cell
Child terms with annotated genes: multi-ciliated epithelial cell (9); ependymal cell (21)
